Organism: Saccharomyces cerevisiae S288C
Source: Saccharomyces Genome Database phenotype annotations

Genes whose perturbation gives this phenotype (2):
- DCD1 (deoxycytidine monophosphate deaminase): null, classical genetics, in a rad52 mgt1 double null mutant strain PMID:17803923; reduction of function, classical genetics, in a rad52 mgt1 double null mutant strain PMID:17803923
- YAP1 (DNA-binding transcription factor YAP1): overexpression, classical genetics PMID:1878996

Phenotype: resistance to chemicals: increased (N-methyl-N'-nitro-N-nitrosoguanidine)
Parent terms: is a resistance to chemicals: increased
